# MP:0002280 abnormal intercostal muscle morphology

Organism: Mus musculus
Source: Enrichr library MGI Mammalian Phenotype 2017
Set type: genes associated with a phenotype

Genes (11):
Snap25, Col6a1, Nrg1, Dmd, Myf6, Ilf3, Fbn1, Hnrnpa1, Six1, Flnc, Dock1
